# GO0031256 leading edge membrane

Organism: Homo sapiens
Source: miEAA, miRWalk GO mature

microRNAs (16):
- hsa-miR-133b
- hsa-miR-98-5p
- hsa-miR-34a-5p
- hsa-miR-26b-5p
- hsa-miR-423-3p
- hsa-miR-935
- hsa-miR-615-3p
- hsa-miR-30a-5p
- hsa-miR-16-5p
- hsa-miR-149-5p
- hsa-miR-335-5p
- hsa-miR-877-3p
- hsa-miR-20a-5p
- hsa-miR-9-5p
- hsa-miR-940
- hsa-miR-193b-3p
